# Lipid Metabolism

Organism: Homo sapiens
Source: miEAA, TAM Function precursor

microRNAs (44):
hsa-mir-143 hsa-mir-378f hsa-mir-10b hsa-mir-378a hsa-mir-33a hsa-mir-196a-2 hsa-mir-423 hsa-mir-196a-1 hsa-mir-378c hsa-mir-107 hsa-mir-125a hsa-mir-15a hsa-mir-103b-1 hsa-mir-204 hsa-mir-27a hsa-mir-181d hsa-mir-34a hsa-mir-548p hsa-mir-92a-2 hsa-mir-3613 hsa-mir-378g hsa-mir-378e hsa-mir-33b hsa-mir-103a-1 hsa-mir-192
hsa-mir-296 hsa-mir-379 hsa-mir-103b-2 hsa-mir-196b hsa-mir-370 hsa-mir-27b hsa-mir-98 hsa-mir-30e hsa-mir-378b hsa-mir-92a-1 hsa-mir-335 hsa-mir-29a hsa-mir-103a-2 hsa-mir-126 hsa-mir-1908 hsa-mir-122 hsa-mir-29c hsa-mir-375 hsa-mir-224
